Organism: Homo sapiens
Source: Harmonizome dataset TargetScan Predicted Nonconserved microRNA Targets
Set type: microRNA
Association: target gene-microRNA associations predicted using nonconserved miRNA seed sequences
Measurement: association by computational motif search

Genes (466):
SMC4, DUSP28, PSMC6, NMT1, COPS9, ARV1, NUCLEOLIN, PRKDC, MLLT3, PAK3, POMZP3, ZNF573, RRH, SF3A1, CREB3L1, CRISP3, CCDC69, PLXNA4, TEDC2, ASMTL, LGR4, WRN, DPPA3, BPTF, DNAH7,
C1orf141, ADAMTSL1, GPLD1, MSL3, CEP78, STMND1, CNOT7, GALNT8, TBC1D1, ZNF441, BANK1, TM4SF18, RFC3, GYPE, CCDC28B, TMX1, MAGEB1, EIF4A2, CD55, GEMIN7, CHM, MTREX, TPK1, ANGPT1, FNDC9,
AKR1C2, ZNF607, HGS, KRT20, TMEM161B, PLA2G4D, MCM6, HSD3B2, AHCY, NNT, SERPINA10, OXR1, ABI3BP, ZFP30, MICU3, NPC1, RCBTB2, NR4A3, TRAF6, SANBR, ABCB10, PRH2, CDCP2, RILPL2, NEDD9,
PRSS23, CAMK2N1, PCSK6, TMPRSS15, GLIPR1, KCTD4, WASF1, NTAN1, FAM9B, EBF2, TFAP2C, CD180, AKR1C4, TTLL2, CLCC1, KCNMB4, DIP2A, ACSM2B, GATA3, TIA1, GABPB1, PATE1, FUCA2, CD38, LRATD1,
ATP6V0D2, ISL1, NXPE4, SIX1, SFRP4, PRTFDC1, PWWP3B, KDSR, DSE, COMT, CFAP300, DTHD1, SERINC5, PLXNC1, ILDR2, MMD2, ADI1, TACR3, SERP1, MAPRE1, EFCAB14, CHRM2, CEACAM19, PDGFD, PCSK7,
CTNND2, DGKG, SCD, CYTH3, FARSB, COPA, ANHX, PLPP5, MROH6, NKAIN3, CEBPG, CLEC12B, TRDMT1, C6orf120, TBX15, MYO3B, FAM234A, ALDOB, RPS6KA5, PRKG1, HEPHL1, TFDP2, PCSK2, WSB1, LYPD1,
SSMEM1, TWSG1, FAM9A, KIAA1217, INSM1, PIKFYVE, FAM13C, SSPN, TBXT, NUDT10, DYNC1I2, C14orf93, ADAMDEC1, ZNF41, MARF1, TCEA1, SIPA1L1, TM4SF20, TM4SF4, MARCHF3, FBXO38, CSNK1G3, EZR, ADGRF3, FAM20A,
RIMKLB, PRKCE, SLC23A3, PARPBP, TRPM3, GYS2, COA5, ARHGEF3, TXNDC5, ZMYND8, S100B, COL4A4, ATP11B, CELF5, CD47, PYCR2, TTLL5, CES2, TIPARP, HMGN3, TNFAIP3, CLDN16, PMP22, SAPCD1, LRCH2,
LZTFL1, LAX1, ZNF114, ADGRG3, FBXL18, TSTD2, POLA1, TMEM45B, GRIA4, PDZRN3, MSRB3, MTM1, AK4, CTTNBP2NL, ARG1, HMGCS1, PDK1, ZNF3, IGFBP1, FAM107B, DUSP18, BRINP1, ASRGL1, LAT2, DNAJC9,
UFL1, PPFIBP1, BTF3, SACK1A, CPA3, UNC13C, B4GALT5, YOD1, AK9, TIAM2, MOCS1, PELI1, NHSL1, CRAMP1, PRDM1, RRM2B, UNC93A, SNX19, HBEGF, FAM9C, CLRN1, ZNF461, SNX10, WDHD1, WDR12,
TEN1, WWC2, ROCK1, P4HA1, PDE4B, TRIM55, CLASP2, AK3, ALOX15B, LPAR3, RNF180, SALL1, ASXL1, TPX2, ZNF395, MDM4, LINC01600, VASH2, CAPS2, XKR5, KIF13A, SH3RF3, CCDC62, CTNNA2, AGTR2,
CDS1, SPIRE2, MCM10, VNN1, SMAD2, FEZ1, RREB1, SEC23A, RAB1B, MICAL1, TMEM184C, TESMIN, BCL2L2, OSBPL10, ANKRD29, TRPC5OS, FMOD, FSTL4, TUBGCP4, PDE7A, BTK, FAM89A, PPP4R3B, TXK, TP53AIP1,
UGGT1, BRINP2, CCDC43, B3GNT7, TAOK1, PYROXD1, NSMAF, POGLUT3, SIRAL2, USP28, ZNF71, C1D, CEMP1, NELFA, WNT2, FCGR3B, SMCO3, APLF, ATP5MC3, KCNJ3, ZFP62, SUCLG2, GABRA2, PLAAT3, ARPC4,
GAS6, MID1, CORO1C, ATRNL1, ENTPD7, FCGR3A, LSM10, SLC9B2, PRRG4, ZNF583, MGP, BMPR1A, CXCR2, AP2B1, MPDZ, RLIM, PNO1, GPX6, CXorf38, CHST15, URI1, RBMS2, HSPA9, ASB8, ATM,
TNFRSF11B, SCML1, SNX22, DNM1L, RP9, ERAP1, SSX7, USP53, SLC16A10, ZNF557, H2BC12, SNX5, LIPH, ZNF385B, APPL1, ZFP37, TTC39C, CEMIP2, RAD52, H2BC18, DTL, LGALSL, ADAMTS19, MDGA2, CCDC141,
CBLN1, CLEC4C, METTL21A, LRRC1, CLCN3, VPS33A, USP7, PPP3CA, PANK1, FBXO17, SIAE, ATP8B4, KIF1B, SULF2, LYRM9, AMOTL2, E2F3, MPZL2, QKI, KLF4, LOC643802, ASAP3, ANKRD27, LIMS4, THEM6,
VAMP4, IL6ST, EMB, SARDH, KCNK2, SEC24C, TTC31, NAT1, RPL22, REEP5, MAGEC2, CCDC18, AKR1D1, HOXA4, TMPRSS11A, LIMS3, MAK16, SHMT2, FANCD2, MEDAG, TNFSF11, HABP2, UTRN, MTFR1, HLCS,
NFIX, SS18L2, TRAF1, KLF10, ALX4, EVA1B, FYCO1, PLA2G2A, INHBE, SLC17A4, IARS2, CAPN2, CHRNE, CRX, SAR1A, SRP9, KCNMB2, PCDHB7, MTCP1, TIMELESS, ZNF713, NSF, OLIG1, UNG, KCTD20,
DSG1, TMTC2, HCFC2, VPS26B, P4HA3, ANGPTL3, ARMC8, IL20RA, MYLK4, EPPIN-WFDC6, NUFIP1, ZNF554, CLHC1, ZNF791, HDHD2, RWDD4

Set: hsa-miR-3160-5p
Link: http://www.targetscan.org/cgi-bin/targetscan/vert_70/targetscan.cgi?mirg=hsa-miR-3160-5p
